CREB1 (cAMP responsive element binding protein 1) (part 3 of 5)
Homo sapiens, TFLink, small- and large-scale evidence

Targets, continued:
IRF3, IRF4, IRF5, IRF6, IRF7, IRF8, IRF9, IRGQ, IRS1, IRS2, IRS4, IRX1, IRX2, IRX2-DT, IRX3, IRX4, IRX5, IRX6, ISCA1, ISCA2, ISCU, ISG15, ISG20, ISG20L2, ISL1,
ISL2, ISLR, ISLR2, ISM1, ISM2, ISOC1, ISOC2, IST1, ISX, ISY1, ISYNA1, ITCH, ITFG1, ITFG2, ITGA1, ITGA10, ITGA11, ITGA2, ITGA2B, ITGA3, ITGA4, ITGA5, ITGA6, ITGA7, ITGA9,
ITGAE, ITGAL, ITGAM, ITGAV, ITGAX, ITGB1, ITGB1BP1, ITGB1BP2, ITGB2, ITGB3, ITGB3BP, ITGB4, ITGB5, ITGB7, ITGB8, ITGBL1, ITIH1, ITIH3, ITIH4, ITIH5, ITK, ITLN1, ITLN2, ITM2A, ITM2B,
ITM2C, ITPA, ITPK1, ITPKA, ITPKB, ITPKC, ITPR1, ITPR2, ITPR3, ITPRID1, ITPRID2, ITPRIP, ITPRIPL1, ITPRIPL2, ITSN1, ITSN2, IVD, IVL, IVNS1ABP, IWS1, IYD, IZUMO1, IZUMO2, IZUMO4, JADE1,
JADE2, JADE3, JAG1, JAG2, JAGN1, JAK1, JAK2, JAK3, JAKMIP1, JAKMIP2, JAM2, JAM3, JAML, JARID2, JAZF1, JCAD, JCHAIN, JDP2, JHY, JKAMP, JMJD1C, JMJD4, JMJD6, JMJD7, JMJD8,
JMY, JOSD1, JOSD2, JPH1, JPH2, JPH3, JPH4, JPT1, JPT2, JRK, JRKL, JSRP1, JTB, JUN, JUNB, JUND, JUP, KAAG1, KALRN, KANK1, KANK2, KANK3, KANK4, KANSL1, KANSL1L,
KANSL2, KANSL3, KANTR, KARS1, KASH5, KAT14, KAT2A, KAT2B, KAT5, KAT6A, KAT6B, KAT7, KAT8, KATNA1, KATNAL1, KATNAL2, KATNB1, KATNBL1, KATNIP, KAZALD1, KAZN, KBTBD11, KBTBD12, KBTBD2, KBTBD3,
KBTBD4, KBTBD6, KBTBD7, KBTBD8, KCMF1, KCNA2, KCNA4, KCNA5, KCNA6, KCNA7, KCNAB1, KCNAB2, KCNAB3, KCNB1, KCNB2, KCNC1, KCNC3, KCNC4, KCND1, KCND2, KCND3, KCNE2, KCNE3, KCNE4, KCNE5,
KCNF1, KCNG1, KCNG3, KCNH1, KCNH2, KCNH3, KCNH4, KCNH5, KCNH6, KCNH7, KCNH8, KCNIP1, KCNIP2, KCNIP3, KCNIP4, KCNJ1, KCNJ10, KCNJ11, KCNJ13, KCNJ15, KCNJ16, KCNJ2, KCNJ3, KCNJ4, KCNJ5,
KCNJ5-AS1, KCNJ6, KCNJ8, KCNK1, KCNK12, KCNK13, KCNK2, KCNK3, KCNK5, KCNK6, KCNK9, KCNMA1, KCNMB1, KCNMB2, KCNMB3, KCNMB4, KCNN1, KCNN2, KCNN3, KCNN4, KCNQ1, KCNQ2, KCNQ3, KCNQ4, KCNQ5,
KCNS1, KCNS2, KCNS3, KCNT1, KCNT2, KCNU1, KCNV1, KCP, KCTD1, KCTD10, KCTD11, KCTD12, KCTD13, KCTD14, KCTD15, KCTD16, KCTD17, KCTD18, KCTD19, KCTD2, KCTD20, KCTD21, KCTD3, KCTD4, KCTD5,
KCTD6, KCTD7, KCTD8, KCTD9, KDELR1, KDELR2, KDELR3, KDF1, KDM1A, KDM1B, KDM2A, KDM2B, KDM3A, KDM3B, KDM4A, KDM4B, KDM4C, KDM4D, KDM4F, KDM5A, KDM5B, KDM5C, KDM5D, KDM6A, KDM6B,
KDM7A, KDM8, KDR, KDSR, KEAP1, KEL, KGD4, KHDC1, KHDC4, KHDRBS1, KHDRBS2, KHDRBS3, KHK, KHNYN, KHSRP, KIAA0040, KIAA0232, KIAA0319, KIAA0319L, KIAA0408, KIAA0513, KIAA0586, KIAA0753, KIAA0825, KIAA0930,
KIAA1143, KIAA1191, KIAA1217, KIAA1328, KIAA1549, KIAA1586, KIAA1614, KIAA1671, KIAA1755, KIAA1958, KIAA2012, KIAA2013, KICS2, KIDINS220, KIF11, KIF12, KIF13A, KIF13B, KIF14, KIF15, KIF16B, KIF17, KIF18A, KIF18B, KIF19,
KIF1A, KIF1B, KIF1C, KIF20A, KIF20B, KIF21A, KIF21B, KIF22, KIF23, KIF25, KIF26A, KIF26B, KIF27, KIF2A, KIF2B, KIF2C, KIF3A, KIF3B, KIF3C, KIF4A, KIF5A, KIF5B, KIF5C, KIF6, KIF7,
KIF9, KIFAP3, KIFBP, KIFC1, KIFC2, KIFC3, KIN, KIR2DL4, KIR3DL3, KIRREL1, KIRREL2, KIRREL3, KISS1R, KIT, KITLG, KIZ, KL, KLB, KLC1, KLC2, KLC3, KLC4, KLF1, KLF10, KLF11,
KLF13, KLF14, KLF15, KLF16, KLF2, KLF3, KLF4, KLF5, KLF6, KLF7, KLHDC1, KLHDC10, KLHDC2, KLHDC3, KLHDC4, KLHDC7A, KLHDC8A, KLHDC8B, KLHDC9, KLHL10, KLHL11, KLHL12, KLHL13, KLHL14, KLHL17,
KLHL18, KLHL2, KLHL20, KLHL21, KLHL22, KLHL23, KLHL24, KLHL25, KLHL26, KLHL27, KLHL28, KLHL29, KLHL3, KLHL32, KLHL35, KLHL36, KLHL38, KLHL4, KLHL40, KLHL41, KLHL42, KLHL5, KLHL6, KLHL7, KLHL8,
KLHL9, KLK10, KLK11, KLK12, KLK13, KLK15, KLK2, KLK4, KLK6, KLK8, KLKB1, KLLN, KLRC1, KLRC2, KLRC4, KLRC4-KLRK1, KLRD1, KLRG1, KLRG2, KLRK1, KMO, KMT2A, KMT2B, KMT2C, KMT2D,
KMT2E, KMT5A, KMT5B, KMT5C, KNDC1, KNG1, KNL1, KNOP1, KNSTRN, KNTC1, KPNA1, KPNA2, KPNA3, KPNA4, KPNA5, KPNA6, KPNA7, KPNB1, KPRP, KPTN, KRABD1, KRABD2, KRABD3, KRABD4, KRABD5,
KRAS, KRCC1, KREMEN1, KREMEN2, KRI1, KRIT1, KRR1, KRT10, KRT10-AS1, KRT15, KRT16, KRT17, KRT18, KRT19, KRT2, KRT222, KRT23, KRT33A, KRT33B, KRT36, KRT37, KRT4, KRT5, KRT6A, KRT7,
KRT74, KRT75, KRT78, KRT8, KRT80, KRT81, KRT85, KRT86, KRTAP1-4, KRTAP10-12, KRTAP10-4, KRTAP10-5, KRTAP10-6, KRTAP10-8, KRTAP10-9, KRTAP12-1, KRTAP12-2, KRTAP12-3, KRTAP2-3, KRTAP2-4, KRTAP21-2, KRTAP3-1, KRTAP3-2, KRTAP3-3, KRTAP4-1,
KRTAP4-8, KRTAP5-10, KRTAP5-5, KRTAP5-7, KRTAP8-1, KRTAP9-2, KRTAP9-3, KRTAP9-8, KRTCAP2, KRTCAP3, KRTDAP, KSR1, KSR2, KTI12, KTN1, KXD1, KY, KYAT1, KYAT3, KYNU, L1CAM, L1TD1, L2HGDH, L3HYPDH, L3MBTL1,
L3MBTL2, L3MBTL3, L3MBTL4, LACC1, LACTB, LACTB2, LACTBL1, LAD1, LAGE3, LAIR1, LAMA1, LAMA2, LAMA3, LAMA4, LAMA5, LAMB1, LAMB2, LAMB3, LAMC1, LAMC2, LAMC3, LAMP1, LAMP2, LAMP3, LAMTOR1,
LAMTOR2, LAMTOR3, LAMTOR4, LAMTOR5, LANCL1, LANCL2, LAP3, LAPTM4A, LAPTM4B, LARGE1, LARGE2, LARP1, LARP1B, LARP4, LARP4B, LARP6, LARP7, LARS1, LARS2, LAS1L, LASP1, LASP1NB, LAT2, LATS1, LATS2,
LAX1, LAYN, LBH, LBHD1, LBHD2, LBR, LBX1, LBX2, LCA5, LCA5L, LCAT, LCE1A, LCE5A, LCE6A, LCK, LCLAT1, LCMT1, LCMT2, LCN10, LCN12, LCN15, LCN2, LCN8, LCNL1, LCOR,
LCORL, LCP1, LCP2, LCT, LCTL, LDAF1, LDAH, LDB1, LDB2, LDHA, LDHB, LDHC, LDHD, LDLR, LDLRAD1, LDLRAD3, LDLRAD4, LDLRAP1, LDOC1, LEAP2, LEF1, LEFTY1, LEKR1, LELP1, LEMD1,
LEMD2, LEMD3, LENEP, LENG1, LENG8, LEO1, LEPR, LEPROT, LEPROTL1, LETM1, LETM2, LETMD1, LFNG, LGALS1, LGALS14, LGALS16, LGALS2, LGALS3, LGALS3BP, LGALS4, LGALS7, LGALS8, LGALSL, LGI2, LGI3,
LGI4, LGMN, LGR4, LGR5, LGR6, LHB, LHCGR, LHFPL1, LHFPL2, LHFPL3, LHFPL4, LHFPL5, LHFPL6, LHPP, LHX1, LHX2, LHX3, LHX4, LHX5, LHX6, LHX9, LIAS, LIAT1, LIFR, LIG1,
LIG3, LIG4, LILRB1, LILRB2, LILRB3, LILRB4, LILRB5, LIM2, LIMA1, LIMCH1, LIMD1, LIMD2, LIME1, LIMK1, LIMK2, LIMS1, LIMS2, LIN28A, LIN28B, LIN37, LIN52, LIN54, LIN7A, LIN7B, LIN7C,
LIN9, LINC02693, LINC02898, LINC02914, LINC02961, LINC03040, LINC03041, LINGO1, LINS1, LIPA, LIPC, LIPE, LIPF, LIPG, LIPH, LIPK, LIPT1, LIPT2, LITAF, LITAFD, LIX1, LIX1L, LKAAEAR1, LLGL1, LLGL2,
LLPH, LMAN1, LMAN1L, LMAN2, LMAN2L, LMBR1, LMBR1L, LMBRD1, LMBRD2, LMCD1, LMF1, LMF2, LMLN, LMNA, LMNB1, LMNB2, LMNTD1, LMNTD2, LMO1, LMO2, LMO3, LMO4, LMO7, LMO7DN, LMOD1,
LMTK1, LMTK2, LMTK3, LMX1B, LNP1, LNPEP, LNPK, LNX1, LNX2, LOC100505841, LOC102723971, LOC102724159, LOC102724594, LOC112694756, LOC114841037, LOC400499, LOC441493, LOC645967, LOC730098, LONP1, LONP2, LONRF1, LONRF2, LONRF3, LORICRIN,
LOX, LOXHD1, LOXL1, LOXL2, LOXL3, LOXL4, LPAR1, LPAR2, LPAR3, LPAR5, LPAR6, LPCAT1, LPCAT2, LPCAT3, LPCAT4, LPGAT1, LPIN1, LPIN2, LPIN3, LPL, LPO, LPP, LPXN, LRAT, LRATD1,
LRATD2, LRBA, LRCH1, LRCH3, LRCH4, LRFN2, LRFN3, LRFN4, LRFN5, LRG1, LRGUK, LRIF1, LRIG1, LRIG2, LRIG3, LRIT3, LRMDA, LRP1, LRP10, LRP11, LRP12, LRP1B, LRP2, LRP2BP, LRP3,
LRP4, LRP5, LRP5L, LRP6, LRP8, LRPAP1, LRPPRC, LRR1, LRRC1, LRRC10, LRRC10B, LRRC14, LRRC14B, LRRC15, LRRC17, LRRC19, LRRC20, LRRC23, LRRC24, LRRC25, LRRC27, LRRC28, LRRC3, LRRC31, LRRC32,
LRRC34, LRRC36, LRRC37A3, LRRC37B, LRRC38, LRRC3B, LRRC3C, LRRC4, LRRC40, LRRC41, LRRC42, LRRC43, LRRC45, LRRC46, LRRC47, LRRC49, LRRC4B, LRRC4C, LRRC52, LRRC56, LRRC57, LRRC58, LRRC59, LRRC61, LRRC63,
LRRC69, LRRC7, LRRC71, LRRC73, LRRC74A, LRRC74B, LRRC75A, LRRC75B, LRRC8A, LRRC8B, LRRC8C, LRRC8D, LRRC8E, LRRC9, LRRCC1, LRRD1, LRRFIP1, LRRFIP2, LRRIQ1, LRRIQ3, LRRK1, LRRK2, LRRN1, LRRN2, LRRN3,
LRRN4, LRRTM1, LRRTM2, LRRTM3, LRRTM4, LRSAM1, LRTOMT, LRWD1, LSAMP, LSG1, LSM1, LSM10, LSM11, LSM12, LSM14A, LSM14B, LSM2, LSM3, LSM4, LSM5, LSM6, LSM7, LSM8, LSMEM1, LSP1,
LSR, LSS, LST1, LTA4H, LTAP1, LTB4R, LTB4R2, LTBP1, LTBP2, LTBP3, LTBP4, LTBR, LTC4S, LTF, LTK, LTN1, LTO1, LTV1, LUC7L, LUC7L2, LUC7L3, LURAP1L, LUZP1, LUZP2, LXN,
LY6E, LY6G5C, LY6K, LY75, LY86, LY9, LY96, LYAR, LYL1, LYN, LYNX1, LYPD2, LYPD3, LYPD5, LYPD6, LYPD6B, LYPLA1, LYPLA2, LYPLAL1, LYRM1, LYRM2, LYRM4, LYRM7, LYRM9, LYSET,
LYSMD1, LYSMD2, LYSMD3, LYSMD4, LYST, LYVE1, LYZ, LYZL4, LYZL6, LZIC, LZTFL1, LZTR1, LZTS1, LZTS2, LZTS3, M1AP, M6PR, MAB21L3, MAB21L4, MACC1, MACF1, MACIR, MACO1, MACROD1, MACROD2,
MACROH2A1, MACROH2A2, MAD1L1, MAD2L1, MAD2L1BP, MAD2L2, MADCAM1, MADD, MAEA, MAEL, MAF, MAF1, MAFA, MAFB, MAFF, MAFG, MAFK, MAG, MAGEA1, MAGEA10, MAGEA12, MAGEA8, MAGEB2, MAGED1, MAGED2,
MAGEE1, MAGEF1, MAGEH1, MAGEL2, MAGI1, MAGI2, MAGI3, MAGIX, MAGOH, MAGOHB, MAGT1, MAIP1, MAJIN, MAK, MAK16, MAL2, MALL, MALRD1, MALSU1, MALT1, MAMDC2, MAMDC4, MAML1, MAML2, MAML3,
MAMLD1, MAMSTR, MAN1A1, MAN1A2, MAN1B1, MAN1C1, MAN2A1, MAN2A2, MAN2B1, MAN2B2, MAN2C1, MANBA, MANBAL, MANEA, MANEAL, MANF, MANSC1, MAOA, MAOB, MAP10, MAP1A, MAP1B, MAP1LC3A, MAP1LC3B, MAP1LC3B2,
MAP1S, MAP2, MAP2K1, MAP2K2, MAP2K3, MAP2K4, MAP2K5, MAP2K6, MAP2K7, MAP3K1, MAP3K10, MAP3K11, MAP3K12, MAP3K13, MAP3K14, MAP3K15, MAP3K19, MAP3K2, MAP3K20, MAP3K21, MAP3K3, MAP3K4, MAP3K5, MAP3K6, MAP3K7,
MAP3K7CL, MAP3K8, MAP3K9, MAP4, MAP4K1, MAP4K2, MAP4K3, MAP4K4, MAP4K5, MAP6, MAP6D1, MAP7, MAP7D1, MAP7D2, MAP7D3, MAP9, MAPDA, MAPK1, MAPK10, MAPK11, MAPK12, MAPK13, MAPK14, MAPK15, MAPK1IP1L,
MAPK3, MAPK4, MAPK6, MAPK7, MAPK8, MAPK8IP1, MAPK8IP2, MAPK8IP3, MAPK9, MAPKAP1, MAPKAPK2, MAPKAPK3, MAPKAPK5, MAPKBP1, MAPRE1, MAPRE2, MAPRE3, MAPT, MARCHF1, MARCHF10, MARCHF11, MARCHF2, MARCHF3, MARCHF4, MARCHF5,
MARCHF6, MARCHF7, MARCHF8, MARCHF9, MARCKS, MARCKSL1, MARCO, MARCOL, MARF1, MARK1, MARK2, MARK3, MARK4, MARS1, MARS2, MARVELD1, MARVELD2, MARVELD3, MASP1, MASP2, MAST1, MAST2, MAST3, MAST4, MASTL,
MAT1A, MAT2A, MAT2B, MATCAP1, MATCAP2, MATK, MATN1, MATN2, MATN3, MATR3, MAU2, MAVS, MAX, MAZ, MB, MB21D2, MBD1, MBD2, MBD3, MBD3L1, MBD4, MBD5, MBD6, MBIP, MBL2,
MBLAC1, MBLAC2, MBNL1, MBNL2, MBNL3, MBOAT1, MBOAT2, MBOAT4, MBOAT7, MBP, MBTD1, MBTPS1, MBTPS2, MC1R, MC2R, MC3R, MC4R, MC5R, MCAM, MCAT, MCC, MCCC1, MCCC2, MCCD1, MCEE,
MCEMP1, MCF2L, MCF2L2, MCFD2, MCHR1, MCIDAS, MCL1, MCM10, MCM2, MCM3, MCM3AP, MCM4, MCM5, MCM6, MCM7, MCM8, MCM9, MCMBP, MCMDC2, MCOLN1, MCOLN2, MCOLN3, MCPH1, MCRIP1, MCRIP2,
MCRS1, MCTP1, MCTP2, MCTS1, MCU, MCUB, MCUR1, MDC1, MDFI, MDFIC, MDGA1, MDGA2, MDH1, MDH1B, MDH2, MDK, MDM2, MDM4, MDN1, MDP1, MDS2, ME1, ME2, ME3, MEA1,
MEAF6, MEAK7, MECOM, MECP2, MECR, MED1, MED10, MED11, MED12, MED12L, MED13, MED13L, MED14, MED15, MED16, MED17, MED18, MED19, MED20, MED21, MED22, MED23, MED24, MED25, MED26,
MED27, MED28, MED29, MED30, MED31, MED4, MED6, MED7, MED8, MED9, MEF2A, MEF2B, MEF2C, MEF2D, MEGF10, MEGF11, MEGF6, MEGF8, MEGF9, MEI1, MEIG1, MEIKIN, MEIOB, MEIOC, MEIS1,
MEIS2, MEIS3, MELK, MELTF, MEMO1, MEN1, MEOX2, MEP1A, MEPCE, MEPE, MERTK, MESD, MESP1, MESP2, MEST, MET, METAP1, METAP1D, METAP2, METRN, METRNL, METTL1, METTL13, METTL14, METTL15,
METTL16, METTL17, METTL18, METTL21A, METTL22, METTL23, METTL25, METTL25B, METTL26, METTL27, METTL2A, METTL2B, METTL3, METTL4, METTL5, METTL6, METTL8, METTL9, MEX3A, MEX3B, MEX3C, MEX3D, MFAP1, MFAP2, MFAP3,
MFAP3L, MFAP4, MFF, MFGE8, MFHAS1, MFN1, MFN2, MFNG, MFRP, MFSD1, MFSD11, MFSD12, MFSD2A, MFSD2B, MFSD6, MFSD6L, MFSD8, MGA, MGAM, MGARP, MGAT1, MGAT2, MGAT4A, MGAT4B, MGAT4C,
MGAT5, MGAT5B, MGLL, MGME1, MGMT, MGP, MGRN1, MGST1, MGST2, MGST3, MIA2, MIA3, MIB1, MIB2, MICAL1, MICAL2, MICAL3, MICALL1, MICALL2, MICB, MICOS10, MICOS10-NBL1, MICOS13, MICU1, MICU2,
MICU3, MID1, MID1IP1, MID2, MIDEAS, MIDN, MIEF1, MIEF2, MIEN1, MIER1, MIER2, MIER3, MIF, MIF4GD, MIGA1, MIGA2, MIIP, MILR1, MIMS1, MIMS2, MINAR1, MINDY1, MINDY2, MINDY3, MINDY4,
MINDY4B, MINK1, MINPP1, MIOS, MIOX, MIP, MIPEP, MIPOL1, MIR1915HG, MIR9-1HG, MIS12, MIS18A, MIS18BP1, MISFA, MISO1, MISP3, MITD1, MITF, MIX23, MIXL1, MKI67, MKKS, MKLN1, MKNK1, MKNK2,
MKRN1, MKRN2, MKRN2OS, MKRN3, MKS1, MKX, MLC1, MLEC, MLF1, MLF2, MLH1, MLH3, MLIP, MLKL, MLLT1, MLLT10, MLLT11, MLLT3, MLLT6, MLNR, MLPH, MLST8, MLX, MLXIP, MLXIPL,
MLYCD, MMAB, MMACHC, MMADHC, MMD, MME, MMEL1, MMGT1, MMP11, MMP13, MMP14, MMP15, MMP16, MMP17, MMP19, MMP2, MMP20, MMP23B, MMP24OS, MMP25, MMP26, MMP28, MMP7, MMRN1, MMRN2,
MMS19, MMS22L, MMUT, MN1, MNAT1, MND1, MNDA, MNMIP1, MNS1, MNT, MNX1, MOAP1, MOB1A, MOB1B, MOB3A, MOB3B, MOB3C, MOB4, MOCOS, MOCS1, MOCS2, MOCS3, MOG, MOGAT1, MOGAT2,
MOGAT3, MOGS, MOK, MON1A, MON1B, MON2, MORC1, MORC2, MORC3, MORC4, MORF4L1, MORF4L2, MORN1, MORN2, MORN3, MORN4, MORN5, MOSMO, MOSPD1, MOSPD2, MOSPD3, MOV10, MOV10L1, MOXD1, MPC1,
MPC2, MPDU1, MPDZ, MPG, MPHOSPH10, MPHOSPH6, MPHOSPH8, MPHOSPH9, MPI, MPIG6B, MPL, MPLKIP, MPND, MPO, MPP1, MPP2, MPP3, MPP4, MPP7, MPPE1, MPPED2, MPRIP, MPST, MPV17, MPV17L,
MPV17L2, MPZ, MPZL1, MPZL2, MPZL3, MR1, MRAP2, MRAS, MRC2, MRE11, MREG, MRFAP1, MRFAP1L1, MRGBP, MRGPRF, MRGPRX4, MRI1, MRLN, MRM1, MRM2, MRM3, MRNIP, MRO, MROH1, MROH5,
MROH6, MROH7, MROH8, MROH9, MRPL1, MRPL10, MRPL11, MRPL12, MRPL13, MRPL14, MRPL15, MRPL16, MRPL17, MRPL18, MRPL19, MRPL2, MRPL20, MRPL21, MRPL22, MRPL24, MRPL27, MRPL28, MRPL3, MRPL30, MRPL32,
MRPL33, MRPL34, MRPL35, MRPL36, MRPL37, MRPL38, MRPL39, MRPL4, MRPL40, MRPL41, MRPL42, MRPL43, MRPL44, MRPL45, MRPL46, MRPL47, MRPL48, MRPL49, MRPL50, MRPL51, MRPL52, MRPL53, MRPL54, MRPL55, MRPL57,
MRPL58, MRPL9, MRPS10, MRPS11, MRPS12, MRPS14, MRPS15, MRPS16, MRPS17, MRPS18A, MRPS18B, MRPS18C, MRPS2, MRPS21, MRPS22, MRPS23, MRPS24, MRPS25, MRPS26, MRPS27, MRPS28, MRPS30, MRPS31, MRPS33, MRPS34,
MRPS35, MRPS5, MRPS6, MRPS7, MRPS9, MRRF, MRS2, MRTFA, MRTFB, MRTO4, MS4A1, MS4A10, MS4A13, MS4A14, MS4A15, MS4A18, MS4A6A, MS4A6E, MS4A7, MS4A8, MSANTD1, MSANTD2, MSANTD3, MSANTD4, MSC,
MSGN1, MSH2, MSH3, MSH4, MSH5, MSH6, MSI1, MSI2, MSL1, MSL2, MSL3, MSLN, MSLNL, MSMB, MSMO1, MSMP, MSN, MSRA, MSRB1, MSRB2, MSRB3, MST1, MST1R, MSTO1, MSX1,
MSX2, MT-ATP6, MT-ATP8, MT-CO1, MT-CO2, MT-CO3, MT-CYB, MT-ND1, MT-ND2, MT-ND3, MT-ND4, MT-ND4L, MT-ND5, MT-ND6, MT1A, MT1B, MT1E, MT1F, MT1G, MT1H, MT1M, MT1X, MT2A, MT3, MTA1,
MTA2, MTA3, MTAP, MTARC1, MTARC2, MTBP, MTCH1, MTCH2, MTCL1, MTCL2, MTCL3, MTCP1, MTDH, MTERF1, MTERF2, MTERF3, MTERF4, MTF1, MTF2, MTFMT, MTFP1, MTFR1, MTFR1L, MTFR2, MTG1,
MTG2, MTHFD1, MTHFD1L, MTHFD2, MTHFD2L, MTHFR, MTHFS, MTHFSD, MTIF2, MTIF3, MTLN, MTM1, MTMR1, MTMR10, MTMR11, MTMR12, MTMR14, MTMR2, MTMR3, MTMR4, MTMR7, MTMR8, MTMR9, MTNAP1, MTNR1A,
MTO1, MTOR, MTPAP, MTPN, MTR, MTRES1, MTREX, MTRF1, MTRF1L, MTRFR, MTRNR2L1, MTRNR2L13, MTRNR2L8, MTRR, MTSS1, MTSS2, MTTP, MTURN, MTUS1, MTUS2, MTX1, MTX2, MTX3, MUC1, MUC13,
MUC15, MUC16, MUC17, MUC19, MUC20, MUC3A, MUC4, MUC5AC, MUC5B, MUC6, MUCL1, MUCL3, MUL1, MUS81, MUTYH, MVB12A, MVB12B, MVD, MVK, MVP, MX1, MX2, MXD1, MXD3, MXD4,
MXI1, MXRA7, MXRA8, MYADM, MYB, MYBBP1A, MYBL1, MYBL2, MYBPC1, MYBPC2, MYBPHL, MYC, MYCBP, MYCBP2, MYCBPAP, MYCL, MYCN, MYCT1, MYD88, MYDGF, MYEF2, MYEOV, MYF5, MYG1, MYH10,
MYH11, MYH14, MYH7, MYH7B, MYH9, MYL11, MYL12A, MYL12B, MYL2, MYL3, MYL4, MYL5, MYL6, MYL6B, MYL9, MYLIP, MYLK, MYLK3, MYMK, MYNN, MYO10, MYO15A, MYO15B, MYO18A, MYO18B,
MYO19, MYO1A, MYO1B, MYO1C, MYO1D, MYO1E, MYO1F, MYO1G, MYO1H, MYO3A, MYO3B, MYO5A, MYO5B, MYO5C, MYO6, MYO7A, MYO7B, MYO9A, MYO9B, MYOC, MYOCD, MYOF, MYOM1, MYOM2, MYOM3,
MYORG, MYOT, MYOZ3, MYPN, MYPOP, MYRF, MYRFL, MYRIP, MYSM1, MYT1, MYT1L, MYZAP, MZB1, MZF1, MZT1, MZT2A, MZT2B, N4BP1, N4BP2, N4BP2L1, N4BP2L2, N4BP3, NAA10, NAA11, NAA15,
NAA16, NAA20, NAA25, NAA30, NAA35, NAA38, NAA40, NAA50, NAA60, NAA80, NAAA, NAALAD2, NAALADL1, NAALADL2, NAB1, NAB2, NABP1, NABP2, NACA, NACA2, NACAD, NACC1, NACC2, NADK, NADK2,
NADSYN1, NAE1, NAF1, NAGA, NAGK, NAGLU, NAGPA, NAGS, NAIF1, NAIP, NALCN, NALF1, NALF2, NAMPT, NANOS1, NANOS3, NANP, NANS, NAP1L1, NAP1L2, NAP1L3, NAP1L4, NAP1L5, NAP1L6P, NAPA,
NAPB, NAPEPLD, NAPG, NAPRT, NAPSA, NARF, NARS1, NARS2, NASP, NAT1, NAT10, NAT14, NAT16, NAT2, NAT8, NAT9, NATD1, NAV1, NAV2, NAV3, NAXD, NAXE, NBAS, NBDY, NBEA,
NBEAL1, NBEAL2, NBL1, NBN, NBPF1, NBPF11, NBPF12, NBPF14, NBPF15, NBPF19, NBPF26, NBPF3, NBPF9, NBR1, NCALD, NCAM1, NCAM2, NCAPD2, NCAPD3, NCAPG, NCAPG2, NCAPH, NCAPH2, NCBP1, NCBP2,
NCBP2AS2, NCBP2L, NCBP3, NCCRP1, NCDN, NCEH1, NCF2, NCF4, NCK1, NCK2, NCKAP1, NCKAP1L, NCKAP5, NCKAP5L, NCKIPSD, NCLN, NCMAP, NCOA1, NCOA2, NCOA3, NCOA4, NCOA5, NCOA6, NCOA7, NCOR1,
NCOR2, NCR2, NCR3, NCR3LG1, NCS1, NCSTN, NDC1, NDC80, NDE1, NDEL1, NDFIP1, NDFIP2, NDN, NDNF, NDOR1, NDP, NDRG1, NDRG2, NDRG3, NDRG4, NDST1, NDST2, NDST3, NDST4, NDUFA1,
NDUFA10, NDUFA11, NDUFA12, NDUFA13, NDUFA2, NDUFA3, NDUFA5, NDUFA6, NDUFA7, NDUFA8, NDUFA9, NDUFAB1, NDUFAF1, NDUFAF2, NDUFAF3, NDUFAF4, NDUFAF5, NDUFAF6, NDUFAF7, NDUFAF8, NDUFB1, NDUFB10, NDUFB11, NDUFB2, NDUFB3,
NDUFB4, NDUFB5, NDUFB6, NDUFB7, NDUFB8, NDUFB9, NDUFC1, NDUFC2, NDUFC2-KCTD14, NDUFS1, NDUFS2, NDUFS3, NDUFS4, NDUFS5, NDUFS6, NDUFS7, NDUFS8, NDUFV1, NDUFV2, NDUFV3, NEB, NEBL, NECAB1, NECAB2, NECAB3,
NECAP1, NECAP2, NECTIN1, NECTIN2, NECTIN3, NECTIN4, NEDD1, NEDD4, NEDD4L, NEDD8, NEDD8-MDP1, NEDD9, NEFH, NEFL, NEFM, NEGR1, NEIL1, NEIL2, NEIL3, NEK1, NEK10, NEK11, NEK2, NEK3, NEK4,
NEK5, NEK6, NEK7, NEK8, NEK9, NELFA, NELFB, NELFCD, NELFE, NELL2, NEMF, NEMP1, NEMP2, NENF, NEO1, NES, NET1, NETO1, NETO2, NEU1, NEU2, NEU3, NEU4, NEURL1, NEURL1B,
NEURL2, NEURL3, NEURL4, NEUROD1, NEUROD2, NEUROD4, NEUROD6, NEUROG1, NEUROG2, NEXMIF, NEXN, NF1, NF2, NFASC, NFAT5, NFATC1, NFATC2, NFATC2IP, NFATC3, NFATC4, NFE2, NFE2L1, NFE2L2, NFE2L3, NFIA,
NFIB, NFIC, NFIL3, NFIX, NFKB1, NFKB2, NFKBIA, NFKBIB, NFKBID, NFKBIE, NFKBIL1, NFKBIZ, NFRKB, NFS1, NFU1, NFX1, NFXL1, NFYA, NFYB, NFYC, NGDN, NGEF, NGF, NGFR, NGLY1,
NGRN, NHEJ1, NHERF1, NHERF2, NHERF4, NHLH2, NHLRC1, NHLRC2, NHLRC3, NHLRC4, NHP2, NHS, NHSL1, NHSL2, NHSL3, NIBAN1, NIBAN2, NIBAN3, NICN1, NICOL1, NID1, NID2, NIF3L1, NIFK, NIM1K,
NIN, NINJ1, NINJ2, NINL, NIP7, NIPA1, NIPA2, NIPAL1, NIPAL2, NIPAL3, NIPAL4, NIPBL, NIPSNAP1, NIPSNAP2, NIPSNAP3A, NIPSNAP3B, NISCH, NIT1, NIT2, NKAIN1, NKAIN2, NKAIN3, NKAIN4, NKAP, NKAPD1,
NKAPL, NKD1, NKD2, NKG7, NKIRAS1, NKIRAS2, NKPD1, NKRF, NKTR, NKX1-2, NKX2-1, NKX2-2, NKX2-3, NKX2-5, NKX2-6, NKX2-8, NKX3-1, NKX3-2, NKX6-1, NKX6-2, NKX6-3, NLE1, NLGN1, NLGN2, NLGN4X,
NLK, NLN, NLRC3, NLRC4, NLRC5, NLRP1, NLRP12, NLRP14, NLRP2, NLRP4, NLRP7, NLRP8, NLRX1, NMB, NMBR, NMD3, NME1, NME2, NME3, NME4, NME5, NME6, NME7, NME9, NMI,
NMNAT1, NMNAT2, NMNAT3, NMRAL1, NMRK1, NMRK2, NMT1, NMT2, NMU, NMUR1, NNAT, NNMT, NNT, NOA1, NOAZFP, NOB1, NOC2L, NOC3L, NOC4L, NOCT, NOD1, NOD2, NODAL, NOG, NOL10,
NOL11, NOL12, NOL3, NOL4, NOL4L, NOL6, NOL7, NOL8, NOL9, NOLC1, NOM1, NOMO1, NOMO2, NOMO3, NONO, NOP10, NOP14, NOP16, NOP2, NOP53, NOP56, NOP58, NOP9, NOPCHAP1, NOS1,
NOS1AP, NOS3, NOSIP, NOSTRIN, NOTCH1, NOTCH2, NOTCH2NLA, NOTCH3, NOTCH4, NOTO, NOTUM, NOVA1, NOVA2, NOX4, NOX5, NOXA1, NOXO1, NPAS1, NPAS2, NPAS3, NPAS4, NPAT, NPB, NPBWR2, NPC1,
NPC1L1, NPC2, NPDC1, NPEPL1, NPEPPS, NPFF, NPFFR1, NPFFR2, NPHP1, NPHP3, NPHP4, NPHS1, NPIPB2, NPL, NPLOC4, NPM1, NPM2, NPM3, NPNT, NPPA, NPPB, NPPC, NPR1, NPR2, NPR3,
NPRL2, NPRL3, NPTN, NPTX1, NPTX2, NPTXR, NPW, NPY, NPY1R, NPY5R, NQO1, NQO2, NR0B1, NR0B2, NR1D1, NR1D2, NR1H2, NR1H3, NR1H4, NR1I2, NR1I3, NR2C1, NR2C2, NR2C2AP, NR2E1,
NR2E3, NR2F1, NR2F2, NR2F6, NR3C1, NR3C2, NR4A1, NR4A2, NR4A3, NR5A1, NR5A2, NR6A1, NRAP, NRARP, NRAS, NRBF2, NRBP1, NRBP2, NRCAM, NRDC, NRDE2, NREP, NRF1, NRG1, NRG2,
NRG3, NRG4, NRGN, NRIP1, NRIP3, NRK, NRL, NRM, NRN1, NRN1L, NRP1, NRP2, NRROS, NRSN1, NRSN2, NRTN, NRXN1, NRXN2, NRXN3, NSA2, NSD1, NSD2, NSD3, NSDHL, NSF,
NSFL1C, NSG2, NSL1, NSMAF, NSMCE1, NSMCE2, NSMCE3, NSMCE4A, NSMF, NSRP1, NSUN2, NSUN3, NSUN4, NSUN5, NSUN6, NSUN7, NT5C, NT5C1B, NT5C2, NT5C3A, NT5C3B, NT5DC1, NT5DC2, NT5DC3, NT5DC4,
NT5E, NT5M, NTAN1, NTAQ1, NTF3, NTHL1, NTM, NTMT1, NTMT2, NTN1, NTN3, NTN4, NTNG1, NTNG2, NTPCR, NTRK1, NTRK2, NTRK3, NTS, NTSR2, NUAK1, NUAK2, NUB1, NUBP1, NUBP2,
NUBPL, NUCB1, NUCB2, NUCKS1, NUCLEOLIN, NUDC, NUDCD1, NUDCD2, NUDCD3, NUDT1, NUDT11, NUDT12, NUDT13, NUDT14, NUDT15, NUDT16, NUDT16L1, NUDT17, NUDT18, NUDT19, NUDT2, NUDT21, NUDT22, NUDT3, NUDT4,
NUDT4B, NUDT5, NUDT6, NUDT7, NUDT8, NUDT9, NUF2, NUFIP1, NUFIP2, NUGGC, NUMA1, NUMB, NUMBL, NUP107, NUP133, NUP153, NUP155, NUP160, NUP188, NUP205, NUP210, NUP210L, NUP214, NUP35, NUP37,
NUP42, NUP43, NUP50, NUP54, NUP58, NUP62, NUP62CL, NUP85, NUP88, NUP93, NUP98, NUPR1, NUPR2, NUS1, NUSAP1, NUTF2, NUTM1, NVL, NWD1, NWD2, NXF1, NXN, NXNL2, NXPE1, NXPE2,
NXPE3, NXPH1, NXPH2, NXPH3, NXPH4, NXT1, NXT2, NYAP1, NYNRIN, NYX, OAF, OARD1, OAS1, OAS2, OAS3, OASL, OAT, OAZ1, OAZ2, OAZ3, OBI1, OBSCN-AS1, OBSL1, OCA2, OCC1,
OCEL1, OCIAD1, OCIAD2, OCLN, OCM, OCRL, OCSTAMP, ODAD1, ODAD2, ODAD3, ODAD4, ODAM, ODAPH, ODC1, ODF1, ODF2, ODF2L, ODF4, ODR4, OFCC1, OFD1, OGA, OGDH, OGDHL, OGFOD1,
OGFOD2, OGFOD3, OGFR, OGFRL1, OGG1, OGN, OGT, OIP5, OIT3, OLA1, OLAH, OLFM1, OLFM2, OLFM3, OLFML2A, OLFML2B, OLFML3, OLIG1, OLIG2, OLIG3, OLR1, OMA1, OMP, ONECUT1, ONECUT2,
OOEP, OOSP3, OPA1, OPA3, OPHN1, OPLAH, OPN3, OPN4, OPN5, OPRD1, OPRK1, OPRL1, OPRM1, OPTC, OPTN, OR10AG1, OR10D3, OR10G2, OR10X1, OR13C2, OR13C5, OR13G1, OR1F1, OR1J2, OR1K1,
OR2A12, OR2A7, OR2AT4, OR2G3, OR2I1, OR2L2, OR2M2, OR2Y1, OR4E2, OR4F15, OR4K1, OR4K13, OR4K15, OR4K2, OR4K5, OR51A7, OR51D1, OR51E1, OR51E2, OR51F2, OR51H1, OR56A3, OR5A2, OR5AR1, OR5B12,
OR5C1, OR5M10, OR6J1, OR6N1, OR6T1, OR8B4, OR8D4, OR9A4, ORAI1, ORAI2, ORAI3, ORC1, ORC2, ORC3, ORC4, ORC5, ORC6, ORM1, ORM2, ORMDL1, ORMDL2, ORMDL3, OS9, OSBP, OSBP2,
OSBPL10, OSBPL11, OSBPL1A, OSBPL2, OSBPL3, OSBPL5, OSBPL6, OSBPL7, OSBPL8, OSBPL9, OSCAR, OSCP1, OSER1, OSGEP, OSGEPL1, OSGIN1, OSGIN2, OSM, OSMR, OSR1, OSR2, OST4, OSTC, OSTF1, OSTM1,
OSTN, OTOA, OTOF, OTOP2, OTOR, OTUB1, OTUB2, OTUD1, OTUD3, OTUD4, OTUD5, OTUD6B, OTUD7A, OTUD7B, OTULIN, OTULINL, OTX1, OVCA2, OVCH2, OVGP1, OVOL1, OVOL2, OXA1L, OXCT1, OXCT2,
OXGR1, OXLD1, OXNAD1, OXR1, OXSM, OXSR1, OXT, OXTR, P2RX2, P2RX4, P2RX5, P2RX6, P2RX7, P2RY1, P2RY10, P2RY11, P2RY12, P2RY2, P2RY6, P2RY8, P3H1, P3H2, P3H3, P3H4, P4HA1,
P4HA2, P4HA3, P4HB, P4HTM, PA2G4, PAAF1, PAAT, PABIR1, PABIR2, PABIR3, PABPC1, PABPC1L, PABPC4, PABPC4L, PABPC5, PABPN1, PABPN1L, PACC1, PACRG, PACRGL, PACS1, PACS2, PACSIN1, PACSIN2, PACSIN3,
PADI1, PADI2, PADI4, PADI6, PAEP, PAF1, PAFAH1B1, PAFAH1B2, PAFAH1B3, PAFAH2, PAG1, PAGE1, PAGR1, PAH, PAICS, PAIP1, PAIP2, PAIP2B, PAK1, PAK1IP1, PAK2, PAK3, PAK4, PAK5, PAK6,
PALB2, PALD1, PALLD, PALM, PALM2AKAP2, PALM3, PALMD, PALS1, PALS2, PAM, PAM16, PAN2, PAN3, PANK1, PANK2, PANK3, PANK4, PANO1, PANX1, PANX2, PAOX, PAPLN, PAPOLA, PAPOLG, PAPPA,
PAPPA2, PAPSS1, PAPSS2, PAQR3, PAQR4, PAQR5, PAQR6, PAQR8, PAQR9, PARD3, PARD3B, PARD6A, PARD6B, PARD6G, PARG, PARK7, PARL, PARM1, PARN, PARP1, PARP10, PARP11, PARP12, PARP14, PARP15,
PARP16, PARP2, PARP3, PARP4, PARP6, PARP8, PARP9, PARPBP, PARS2, PARVB, PARVG, PASD1, PASK, PATJ, PATL1, PATL2, PATZ1, PAWR, PAX1, PAX2, PAX5, PAX6, PAX8, PAX9, PAXBP1,
PAXIP1, PAXX, PBDC1, PBK, PBLD, PBRM1, PBX1, PBX2, PBX3, PBX4, PBXIP1, PC, PCBD1, PCBD2, PCBP1, PCBP2, PCBP3, PCBP4, PCCA, PCCB, PCDH1, PCDH10, PCDH11X, PCDH11Y, PCDH12,
PCDH15, PCDH17, PCDH18, PCDH19, PCDH7, PCDH8, PCDH9, PCDHA1, PCDHA13, PCDHA3, PCDHA8, PCDHAC1, PCDHAC2, PCDHB10, PCDHB11, PCDHB13, PCDHB15, PCDHB16, PCDHB2, PCDHB3, PCDHB4, PCDHB5, PCDHB6, PCDHB7, PCDHB8,
PCDHB9, PCDHGA1, PCDHGA10, PCDHGA11, PCDHGA2, PCDHGA6, PCDHGA7, PCDHGB1, PCDHGB2, PCDHGB4, PCDHGB6, PCDHGB7, PCDHGC3, PCDHGC4, PCED1A, PCED1B, PCF11, PCGF1, PCGF2, PCGF3, PCGF5, PCGF6, PCID2, PCIF1, PCK1,
PCK2, PCLAF, PCLO, PCM1, PCMT1, PCMTD1, PCMTD2, PCNA, PCNP, PCNT, PCNX1, PCNX2, PCNX3, PCNX4, PCOLCE, PCOLCE2, PCP4, PCP4L1, PCSK1, PCSK1N, PCSK2, PCSK4, PCSK5, PCSK6, PCSK7,
PCSK9, PCTP, PCYOX1, PCYOX1L, PCYT1A, PCYT1B, PCYT2, PDAP1, PDCD1, PDCD10, PDCD11, PDCD1LG2, PDCD2, PDCD2L, PDCD4, PDCD5, PDCD6, PDCD6IP, PDCD7, PDCL, PDCL3, PDE10A, PDE11A, PDE12, PDE1A,
PDE1B, PDE1C, PDE2A, PDE3A, PDE3B, PDE4A, PDE4B, PDE4C, PDE4D, PDE4DIP, PDE5A, PDE6A, PDE6B, PDE6D, PDE6G, PDE7A, PDE7B, PDE8A, PDE9A, PDF, PDGFA, PDGFB, PDGFC, PDGFD, PDGFRA,
PDGFRB, PDGFRL, PDHA1, PDHB, PDHX, PDIA2, PDIA3, PDIA4, PDIA5, PDIA6, PDIK1L, PDK1, PDK2, PDK3, PDK4, PDLIM1, PDLIM2, PDLIM3, PDLIM4, PDLIM5, PDLIM7, PDP1, PDP2, PDPK1, PDPN,
PDPR, PDRG1, PDS5A, PDS5B, PDSS1, PDSS2, PDX1, PDXDC1, PDXK, PDXP, PDYN, PDZD11, PDZD2, PDZD7, PDZD8, PDZD9, PDZK1, PDZK1IP1, PDZRN3, PDZRN4, PEA15, PEAK1, PEAK3, PEAR1, PEBP1,
PEBP4, PECAM1, PECR, PEDS1, PEDS1-UBE2V1, PEF1, PEG10, PEG3, PELI1, PELI2, PELI3, PELO, PELP1, PEMT, PENK, PEPD, PER1, PER2, PER3, PERCC1, PERM1, PERP, PES1, PET100, PET117,
PEX1, PEX10, PEX11A, PEX11B, PEX11G, PEX12, PEX13, PEX14, PEX16, PEX19, PEX2, PEX26, PEX3, PEX39, PEX5, PEX5L, PEX6, PEX7, PFAS, PFDN1, PFDN2, PFDN4, PFDN5, PFDN6, PFKFB1,
PFKFB2, PFKFB3, PFKFB4, PFKL, PFKM, PFKP, PFN1, PFN2, PFN3, PFN4, PGAM1, PGAM2, PGAM5, PGAP1, PGAP2, PGAP3, PGAP4, PGAP6, PGBD1, PGBD2, PGBD3, PGBD4, PGBD5, PGC, PGCKA1,
PGD, PGF, PGGHG, PGGT1B, PGK1, PGK2, PGLS, PGLYRP2, PGM1, PGM2, PGM2L1, PGM3, PGM5, PGP, PGPEP1, PGR, PGRMC1, PGRMC2, PGS1, PHACTR1, PHACTR2, PHACTR3, PHACTR4, PHAF1, PHAX,
PHB1, PHB2, PHC1, PHC2, PHC3, PHETA1, PHF1, PHF10, PHF11, PHF12, PHF13, PHF14, PHF19, PHF2, PHF20, PHF20L1, PHF21A, PHF21B, PHF23, PHF24, PHF3, PHF5A, PHF6, PHF7, PHF8
